Organism: Homo sapiens
Source: Orphanet rare diseases and associated genes

Associated genes (1):
- VWF (von Willebrand factor): disease-causing germline mutation(s), PMID:20301765

Disease: Von Willebrand disease type 2N
A subtype of type 2 von Willebrand disease characterized by a bleeding disorder associated with a marked decrease in the affinity of the Willebrand factor (VWF) for factor VIII (FVIII). Abnormal bleeding manifestations are less frequent in this VWD subtype than in other forms of the disease. The disease manifests mainly as soft tissue bleeding (haematoma, post-operative bleeding, etc.).
Identifier: ORPHA:166093
Parent terms: is a Von Willebrand disease type 2
